peptide hormone binding
Macaca mulatta, Gene Ontology annotations

Binding to a peptide with hormonal activity in animals.

Identifier: GO:0017046
Synonyms: polypeptide hormone binding
Parent terms: is a hormone binding
Child terms with annotated genes: insulin binding (5); corticotropin-releasing hormone binding (2); adipokinetic hormone binding (2); calcitonin family binding (4); glucagon family peptide binding (1)
Aspect: molecular function
Evidence codes: IBA biological aspect of ancestor; IEA electronic annotation

Genes annotated directly (5):
- CRHR2 (corticotropin releasing hormone receptor 2): enables, IBA
- SLC40A1 (solute carrier family 40 member 1): enables, IBA; IEA
- NPR2 (natriuretic peptide receptor 2): enables, IEA; IBA
- MC3R (melanocortin 3 receptor): enables, IBA
- NPR3 (natriuretic peptide receptor 3): enables, IBA; IEA

Genes annotated directly: enables, IEA (16):
- CCKAR (cholecystokinin A receptor)
- CCKBR (cholecystokinin B receptor)
- EDNRB (endothelin receptor type B)
- GALR1 (galanin receptor 1)
- GALR2 (galanin receptor 2)
- GALR3 (galanin receptor 3)
- GHR (growth hormone receptor)
- GHRHR (growth hormone releasing hormone receptor)
- GIPR (gastric inhibitory polypeptide receptor)
- INHBA (inhibin subunit beta A)
- LEPR (leptin receptor)
- NPR1 (natriuretic peptide receptor 1)
- PRLR (prolactin receptor)
- PTH1R (parathyroid hormone 1 receptor)
- SCTR (secretin receptor)
- VIPR1 (vasoactive intestinal peptide receptor 1)

Further genes annotated to more specific terms (13):
INSR, RAMP1, RAMP2, IDE, PIK3R1, CRHBP, IGF1R, CRHR1, CMKLR1, CMKLR2, CALCRL, C2CD2L, CALCR
